Organism: Homo sapiens
Source: Probes & Drugs

Targets (4):
- AGTR1 (angiotensin II receptor type 1): cellular pActivity 8.9
- AGTR2 (angiotensin II receptor type 2): cellular pActivity 5.6
- ECE1 (endothelin converting enzyme 1): biochemical pActivity 7.1
- MME (membrane metalloendopeptidase): biochemical pActivity 9.2

Compound: TD-0212
